Oguchi disease
Homo sapiens, DisGeNET, all sources

UMLS: C1306122
Class: Disease or Syndrome

Score 0.3 or more (2):
- SAG (S-antigen visual arrestin)
- GRK1 (G protein-coupled receptor kinase 1)

Score 0.1 to 0.3 (1):
CACNA1F

Score below 0.1, mostly text-mined (5):
- RHO (rhodopsin)
- GRK7 (G protein-coupled receptor kinase 7)
- GUCY2D (guanylate cyclase 2D, retinal)
- RDH5 (retinol dehydrogenase 5)
- CERKL (CERK like autophagy regulator)
